Gene set: motor activity (GO:0003774)
Species: Caenorhabditis elegans
Database: WormEnrichr library GO Molecular Function 2018
Set type: genes annotated to a Gene Ontology molecular function

Genes (25):
- unc-116 (Kinesin heavy chain)
- klp-17 (Kinesin motor domain-containing protein)
- unc-104 (Kinesin-like protein unc-104)
- klp-7 (Kinesin-like protein)
- osm-3 (Osmotic avoidance abnormal protein 3)
- che-3 (Cytoplasmic dynein 2 heavy chain 1)
- zen-4 (Kinesin-like protein)
- klp-11 (Kinesin-like protein)
- bbs-4 (BBSome complex member bbs-4)
- klp-18 (Kinesin motor domain-containing protein)
- klp-13 (Kinesin-like protein)
- unc-54 (Myosin-4)
- klp-19 (Kinesin-like protein klp-19)
- klp-3 (Kinesin-like protein;Kinesin-like protein klp-3)
- klp-16 (Kinesin motor domain-containing protein)
- klp-12 (Kinesin-like protein klp-12)
- klp-15 (Kinesin motor domain-containing protein)
- myo-3 (Myosin-3)
- kap-1 (Kinesin-associated protein)
- vab-8 (Kinesin-like protein vab-8)
- nmy-2 (Myosin-11)
- klp-4 (Kinesin motor domain-containing protein)
- klp-20 (Kinesin-like protein klp-20)
- bmk-1 (Kinesin-like protein)
- klp-6 (Kinesin-like protein)
